Gene set: macroautophagy
Species: Homo sapiens
Database: Harmonizome dataset GO Biological Process Annotations 2015
Description: The major inducible pathway for the general turnover of cytoplasmic constituents in eukaryotic cells, it is also responsible for the degradation of active cytoplasmic enzymes and organelles during nutrient starvation. Macroautophagy involves the formation of double-membrane-bounded autophagosomes which enclose the cytoplasmic constituent targeted for degradation in a membrane-bounded structure, which then fuse with the lysosome (or vacuole) releasing a single-membrane-bounded autophagic bodies which are then degraded within the lysosome (or vacuole). Though once thought to be a purely non-selective process, it appears that some types of macroautophagy, e.g. macropexophagy, macromitophagy, may involve selective targeting of the targets to be degraded. (Gene Ontology, GO_0016236)
Link: http://amigo.geneontology.org/amigo/term/GO:0016236
Set type: biological process

Genes (13):
ACBD5, ATG14, BECN1, CLN3, ELAPOR1, HDAC6, ILRUN, NBR1, OPTN, PIK3C3, PIK3R4, SQSTM1, WDFY3
